Gene list: Large_Intestine-monocyte
Species: Homo sapiens
Database: Harmonizome dataset Tabula Sapiens Gene-Cell Associations
Description: monocyte from large intestine associated with CL_0000576 (Tabula Sapiens)
Set type: cell type
Association: gene-cell type associations by differential expression of gene across cell types
Measurement: gene expression by RNA-seq

Genes (100):
MPZ L1CAM MYOT XKR4 NRXN3 PLP1 NRXN1 LGI4 CNTN2 FOXD3 TSPAN11 MT3 COL28A1 CDRT4 WNT6 GPR155 PRIMA1 CHADL S100B GPM6B GRIK3 DLX2 RCAN1 INSC SLC35F1
LRAT RBM46 MROH8 F2RL2 ZNF536 WFIKKN2 SHISA9 FLRT1 PRSS54 CADM2 ADGRB3 SOX1 GPR37L1 TMEM95 MAFF ABL2 ARL13B ARHGEF26 SHC4 GDNF HELB NFATC2 FOSB RASGEF1C HSPA2
SERTAD1 DNAJB1 SCN7A KCNMB4 CTNNAL1 TMOD2 HEPACAM NKAIN3 PCDH10 PFKFB3 SOX8 IP6K3 IRF1 NCAM1 NPTX2 SEMA3B IGSF11 STARD13 GFRA3 ADARB2 HSPA12A TMEM132B COL9A3 DNAJA1 KIRREL3
ZSWIM6 FAM181B FGFBP2 PLK2 PER3 SORCS1 DDX43 HSPA1B PCDHA3 PLEKHB1 FXYD1 EPB41L2 ST6GALNAC2 CDKN2AIP KHDRBS3 OGFRL1 RBBP6 KLF4 IRF9 AASS PRDM8 HSPH1 PPP1R15B RGS16 ABCA2
